ARHGEF35 (Homo sapiens): relations recorded in curated interaction databases

ARHGEF35 interacts with ALAD (IntAct/BioGRID) [PMID 28514442, 33961781]; ARHGEF5 (IntAct/BioGRID) [PMID 28514442, 33961781]; ELAVL1 (BioGRID) [PMID 19322201]; GRB2 (IntAct/BioGRID) [PMID 31980649, 33961781]; NPHP3 (IntAct/BioGRID) [PMID 28514442, 33961781]; OBSL1 (IntAct/BioGRID) [PMID 28514442, 33961781]; TYMS (IntAct/BioGRID) [PMID 28514442].